Organism: Homo sapiens
Source: GeneSigDB
Tissue: Lung
Study organism: Human
Platform: affy_HG-U95Av2
Source paper: PMID 12941840, Table11

Genes (135):
SPRY1, KIFC3, CDC42EP3, CYP1B1, GPR12, INPP4A, PRKACG, DCHS1, APOM, CDK18, SCN1B, SOX2, TULP3, ICAM1, FMO2, HSP90AB1, TUBA4A, CCND1, TMEM184B, ENPP2, MUC2, ADORA2B, EMP1, FOSL1, PARP4,
EREG, ADGRE1, PRG2, SMAGP, DEPDC5, TOP3B, TBCD, NAV3, GADD45B, CLIC1, DHRS2, IDUA, KDSR, APLNR, APC2, CCNG2, NNAT, ETV3, REN, DUSP4, ENPP4, PRELP, UMOD, APOBEC3C, PRL,
TESK2, ACKR3, NAT9, ITGB5, EEF1E1, ITGA5, SUN2, TRAF1, OSMR, IL1RAP, CACNB3, MYO7A, DUSP5, FUT6, SLC25A20, RFTN1, GRAMD1B, VCY, METTL3, SFI1, SPRED2, CRY2, ALDH1L1, KDM6B, ABCG2,
MACF1, GDF15, ITPKC, ARHGEF2, IHH, G0S2, TSC22D1, KLK3, PLAUR, ETV5, NXPH4, PHLDA1, MCL1, IER2, HMGB3, LLGL1, ALPK3, NREP, VASH1, PTPN12, PPP2R3A, TMEM158, CXCL8, CELSR2, WWTR1,
NFATC1, JUND, SCG5, EPHA2, TAP2, SH2B3, CHAF1B, GAMT, CXCL2, MUC1, ATG4B, TSC22D4, ALG11, CHMP7, IER3, ELL, SVIL, FOLR1, PLAU, AQP6, SLC2A3, RAC2, TGFBR2, ASIC2, CTDP1,
RPS6KA1, HSF4, FAM53B, CCN2, GFPT2, MCM5, FLT3LG, KCTD2, ZIC2, SHB

Signature: Lung_Taxman03_151genes
Table 1 Genes regulated by paclitaxel  U0126  or paclitaxel plus U0126
